# skeletal muscle tissue development (GO:0007519)

Organism: Drosophila melanogaster
Source: FlyEnrichr library GO Biological Process GeneRIF
Set type: genes linked to the term through PubMed papers that mention both

Genes (10):
- mir-305 (mir-305 stem loop)
- MCU (Mitochondrial calcium uniporter)
- Sidpn (similar to Deadpan)
- beat-Ia (beaten path Ia)
- up (upheld)
- Notum (notum)
- park (parkin)
- mir-9a (mir-9a stem loop)
- ari-1 (ariadne 1)
- wg (wingless)
